Disease: Diamond-Blackfan anemia 20
Species: Danio rerio
Database: Alliance of Genome Resources disease annotations
Description: A Diamond-Blackfan anemia that has material basis in heterozygous mutation in the RPS15A gene on chromosome 16p12.3.
Identifier: DOID:0111891
Synonyms: DBA20; RPS15A-related Diamond-Blackfan anemia
Parent terms: is a autosomal dominant disease; is a Diamond-Blackfan anemia
Evidence codes: IEA electronic annotation

Associated genes (1):
- rps15a (ribosomal protein S15a): implicated via orthology, IEA based on RPS15A (Hsa)
